# Lymphoma SR BTO:0003585 SR NCI60

Organism: Homo sapiens
Source: Enrichr library ProteomicsDB 2020
Set type: proteins with high abundance in a cell line or tissue by mass spectrometry
Resource: https://www.proteomicsdb.org/

Genes (179):
AASDHPPT ABRACL ACD ACP3 ADAT1 ADD2 AHDC1 ANAPC13 ANKRD54 ANP32E AP3M2 AP4S1 ARHGAP39 ARNT B2M BARD1 BLTP3B C2orf76 CASP1 CASP4 CASZ1 CBFA2T2 CBX3 CBX6 CCP110
CD99 CINP CLK2 CRADD CRIP1 CRTC3 CSPP1 CST7 CTSL DCAF5 DCAF8 DCTD DDX49 DHPS DICER1 DNAJC6 DOHH DUT EPC1 EVI5 FAAP100 FABP5 FAIM FAM107B FBN1
FBXO11 FBXW9 FCER1G FOSL2 GALM GALNT10 GLCCI1 GNB2 GPN2 GSTM4 GTF2H5 GTF2IRD1 GYG1 H2AC21 HINT1 HNRNPA1 HPCAL1 IL1RAP ING3 INTS15 ITGB8 JUN JUNB KBTBD11 KBTBD2
KIF20A LARP6 LATS1 LDHA LGALS1 LMNB1 LMTK2 LRRK1 LYST MANSC1 MB21D2 MIER3 MKRN1 MVP MYO1G MYO5A MYO5C MZT1 NAMPT NAP1L5 NDEL1 NRCAM NRP2 OASL OSBPL6
PCGF5 PDE4DIP PFKFB3 PGAM1 PHF12 PIN1 PITPNM1 PLXNA2 POGK POLI POLR2D POLR2I PPA1 PPFIBP1 PPP1R35 PRF1 PTMA PTPRCAP RAB11FIP5 RABIF RANBP6 RCCD1 REST RGL2 RGS14
RNF7 RPA3 RPL32 RPS27A RPS7 RSBN1L S100A4 S100A6 SENP6 SERPINA1 SIK2 SIRT6 SLFN11 SMAD5 SMYD2 SNX14 SNX7 SREBF2 SREK1IP1 SRI STARD13 SUB1 SUFU TANC2 TBX3
TIMP1 TLE3 TMSB10 TNRC18 TNRC6C TNS3 TOX4 TPCN1 TPK1 TRERF1 TRIM14 TTC21B TUBB3 TXN TXNIP TYMS UAP1 USP40 WASH6P WDFY3 WDR47 WDR54 YBX1 YPEL5 ZBTB2
ZBTB35 ZFAND5 ZNF24 ZNF773
